NLRC4
Homo sapiens, Harmonizome dataset Pathway Commons Protein-Protein Interactions

NLR family, CARD domain containing 4. This gene encodes a member of the caspase recruitment domain-containing NLR family. Family members play essential roles in innate immune response to a wide range of pathogenic organisms, tissue damage and other cellular stresses. Mutations in this gene result in autoinflammation with infantile enterocolitis. Alternative splicing results in multiple transcript variants. [provided by RefSeq, Oct 2014] (NCBI Entrez Gene Database, 58484)

Link: http://www.ncbi.nlm.nih.gov/gene/58484
Set type: interacting protein
Association: protein-protein associations from low-throughput or high-throughput protein-protein interaction data
Measurement: association by data aggregation

Genes (140):
TIAM1 PPBP SPAST AMPD3 SPATA31A7 TSC22D1 PDZRN4 PHC3 IGKC PSMC5 AGA OR8D2 KRT1 AHSG OR2T6 CASP1 SH3BP5 KRT5 SERPING1 SLC9A8 SACS LAT RLF ST13 KIAA0232
ZNF292 PCED1B CDCP1 NLRP3 HP DERL1 KRT10 PCDH1 AP4E1 TRAPPC11 F2 NLRP1 HPX PLA2G4F DGKG RYR2 BBC3 OBSL1 APOA2 ATM DDB1 SETX IGDCC4 PRSS3 SCN5A
GCN1 EXOC6 SLA2 NOD1 ITGB5 CEP44 GJC2 NPHS1 PRSS1 SCAF1 BCL10 APOE ITGA2 UBC PEG3 ZNF232 MYL4 CST3 EIF2AK2 RANBP3 RESF1 DICER1 KRT14 JARID2 CRB1
KRT6B NOD2 KLK3 APOC2 AP1M1 FGA ADRA1B TTN QTRT2 RANBP2 MIA2 CFD CACNA1I CROT KRT16 SLC25A13 GARIN5B PALB2 PLAG1 GRAP2 LDB3 CLCA2 APOA1 KRT13 APOC3
CABLES1 ITIH1 APOC1 SORBS3 SGO2 CHKB HBA2 TTPAL MYLK3 GSN TLN2 KRT9 PYCARD PF4V1 DCD NAIP FN1 GABBR1 IGHG1 KRT6A F7 APOA4 CNOT1 CFH CDC45
CASP8 NLRP4 CFB OR3A2 TTR NCOA3 GFAP SLC1A5 DCC CAMTA1 DMD THRAP3 KCNMA1 PDE4B ALB
